Compound: EC 23
Species: Homo sapiens
Database: Probes & Drugs

Targets (6):
- RARB (retinoic acid receptor beta): cellular pActivity 9.52
- RARA (retinoic acid receptor alpha): cellular pActivity 9.22
- RARG (retinoic acid receptor gamma): cellular pActivity 9.22
- CYP3A4 (cytochrome P450 family 3 subfamily A member 4): biochemical pActivity 5.91
- CRABP2 (cellular retinoic acid binding protein 2): biochemical pActivity 6.8
- CYP26A1 (cytochrome P450 family 26 subfamily A member 1): biochemical pActivity 4.98
